Organism: Homo sapiens
Source: Comparative Toxicogenomics Database

Marker or mechanism genes (5):
- DLL3 (delta like canonical Notch ligand 3): OMIM 277300
- HES7 (hes family bHLH transcription factor 7): OMIM 613686
- LFNG (LFNG O-fucosylpeptide 3-beta-N-acetylglucosaminyltransferase): OMIM 609813
- MESP2 (mesoderm posterior bHLH transcription factor 2): OMIM 277300, 608681
- RIPPLY2 (ripply transcriptional repressor 2): OMIM 616566

Disease: Spondylocostal dysostosis, autosomal recessive
Identifier: MESH:C535781
